# ubiquitin-dependent protein catabolic process

Organism: Dictyostelium discoideum
Source: Gene Ontology annotations
Aspect: biological process
Evidence codes: IBA biological aspect of ancestor; IEA electronic annotation; ISS sequence or structural similarity

The chemical reactions and pathways resulting in the breakdown of a protein or peptide by hydrolysis of its peptide bonds, initiated by the covalent attachment of a ubiquitin group, or multiple ubiquitin groups, to the protein.

Genes annotated directly (8):
- anapc11 (anaphase promoting complex subunit 11): acts upstream of or within, ISS | involved in, IBA
- DDB_G0284201 (hypothetical protein): involved in, IEA; IBA
- DDB_G0285333 (hypothetical protein): involved in, IEA; IBA
- fbxA (F-box-containing protein): acts upstream of or within, ISS PMID:11390363
- psmA1 (20S proteasome subunit C2): acts upstream of or within, ISS | involved in, IEA
- psmC2 (26S protease regulatory subunit 7): involved in, ISS
- psmD13 (26S proteasome non-ATPase regulatory subunit 13): acts upstream of or within, ISS | involved in, IBA
- ufd1 (ubiquitin fusion degradation protein UFD1 family protein): acts upstream of or within, ISS | involved in, IEA

Genes annotated directly: involved in, IEA (38):
culA, culB, culC, culD, culE, DDB_G0268872, DDB_G0270416, DDB_G0271348, DDB_G0271798, DDB_G0274207, DDB_G0274795, DDB_G0274827, DDB_G0275415, DDB_G0282463, DDB_G0283475, DDB_G0284381, DDB_G0284889, DDB_G0287221, DDB_G0292046, DDB_G0292128, fpaA, fpaB-1, fpaB-2, nosA, npl4,
psmA2, psmA3, psmA4, psmA5, psmA6, psmA7, psmD7, uch1, uch2, usp12, usp14, usp7, vps22

Genes annotated directly: involved in, IBA (44):
DDB_G0282185, DDB_G0283425, sonA, DDB_G0275005, DDB_G0270130, DDB_G0277053, DDB_G0292642, DDB_G0281679, rbx1, DDB_G0271956, adrm1-1, DDB_G0275145, DDB_G0289043, DDB_G0280347, DDB_G0285987, psmD3, DDB_G0283939, amfr, DDB_G0275171, DDB_G0283983, DDB_G0280091, DDB_G0284325, DDB_G0277577, CSN3, DDB_G0290547,
DDB_G0286289, adrm1-2, ubcB, uae1, rbrA, DDB_G0288683, DDB_G0276793, DDB_G0281595, DDB_G0278981, DDB_G0291011, DDB_G0277047, DDB_G0285763, DDB_G0279263, DDB_G0279003, cnrK, psmD11, DDB_G0282479, DDB_G0285063, ube2s

Genes annotated directly: acts upstream of or within, ISS (5):
- ddi1 (ubiquitin-associated domain-containing protein)
- psmF1 (proteasome inhibitor PI31 subunit)
- psmD1 (26S proteasome non-ATPase regulatory subunit 1)
- psmD4 (26S proteasome non-ATPase regulatory subunit 4)
- ube3a (ubiquitin-protein ligase E3A)

Further genes annotated to more specific terms (100):
- DDB_G0288313 (hypothetical protein)
- DDB_G0287859 (Zinc finger, N-recognin domain-containing protein)
- anapc3 (anaphase promoting complex subunit 3)
- psmD8-2 (26S proteasome non-ATPase regulatory subunit 8)
- psmB3 (20S proteasome subunit beta-3)
- anapc8 (anaphase promoting complex subunit 8)
- DDB_G0290985 (hypothetical protein)
- DDB_G0283017 (hypothetical protein)
- maea (CT11-RanBPM domain-containing protein)
- rcbA (repC-binding protein A)
- DDB_G0282215 (AAA ATPase domain-containing protein)
- ascc2 (activating signal cointegrator 1 complex subunit)
- psmB1 (20S proteasome subunit beta-1)
- DDB_G0271726 (hypothetical protein)
- ascc3 (DEAD/DEAH box helicase)
- cdh1 (WD40 repeat-containing protein)
- DDB_G0272202 (C2H2-type zinc finger-containing protein)
- DDB_G0277787 (hypothetical protein)
- anapc5 (anaphase promoting complex subunit 5)
- psmB5 (20S proteasome subunit beta-5)
- vps28 (vacuolar protein sorting 28 family protein)
- repE (UV-damaged DNA binding protein1)
- anapc10 (anaphase promoting complex subunit 10)
- DDB_G0288345 (hypothetical protein)
- DDB_G0280089 (hypothetical protein)
- DDB_G0283893 (hypothetical protein)
- DDB_G0291003 (hypothetical protein)
- DDB_G0270568 (hypothetical protein)
- ercc8 (DNA excision repair protein 8)
- psmB6 (20S proteasome subunit beta-6)
- psmC1 (26S protease regulatory subunit 4)
- psmB4-1 (20S proteasome subunit beta-4)
- DDB_G0292302 (hypothetical protein)
- atg9 (autophagy protein 9)
- DDB_G0269884 (hypothetical protein)
- tom1 (GAT domain-containing protein)
- atg12 (autophagy protein 12)
- DDB_G0272975 (hypothetical protein)
- cdc20 (WD40 repeat-containing protein)
- DDB_G0288473 (hypothetical protein)
- DDB_G0280895 (START domain-containing protein)
- DDB_G0274829 (hypothetical protein)
- DDB_G0276047 (hypothetical protein)
- alxA (ALG-2 interacting protein X)
- DDB_G0292780 (hypothetical protein)
- mip1-2 (MEK1 interacting protein 1)
- atg5 (autophagy protein 5)
- DDB_G0268536 (hypothetical protein)
- psmC5 (26S protease regulatory subunit 8)
- psmB4-2 (20S proteasome subunit alpha-4)
- rnf160 (RING zinc finger-containing protein)
- DDB_G0279265 (UPF0559 protein)
- DDB_G0285705 (RING zinc finger-containing protein)
- vps37 (Modifier of rudimentary family protein)
- psmC3 (26S protease regulatory subunit 6A)
- DDB_G0289583 (DUF814 family protein)
- armc8 (armadillo repeat-containing protein)
- DDB_G0287799 (RING zinc finger-containing protein)
- ube2w (ubiquitin-conjugating enzyme E2W)
- DDB_G0285177 (hypothetical protein)
- psmB2 (20S proteasome subunit beta-2)
- psmD2 (26S proteasome non-ATPase regulatory subunit 2)
- vps4 (AAA ATPase domain-containing protein)
- psmD8-1 (26S proteasome non-ATPase regulatory subunit 8)
- vps36 (vacuolar protein sorting 36)
- anapc2 (anaphase promoting complex subunit 2)
- mip1-1 (MEK1 interacting protein 1)
- cdc26 (subunit of anaphase promoting complex)
- DDB_G0276529 (hypothetical protein)
- DDB_G0291612 (hypothetical protein)
- psmB7 (20S proteasome subunit beta-7)
- wdr23 (WD40 repeat-containing protein)
- DDB_G0272214 (hypothetical protein)
- DDB_G0288093 (RING zinc finger-containing protein)
- rnf10 (RING zinc finger-containing protein)
- DDB_G0278671 (hypothetical protein)
- DDB_G0279421 (hypothetical protein)
- anapc1 (anaphase promoting complex subunit 1)
- DDB_G0287415 (hypothetical protein)
- DDB_G0282241 (hypothetical protein)
- anapc4 (anaphase promoting complex subunit 4)
- psmC4 (26S protease regulatory subunit 6B)
- psmD14 (26S proteasome non-ATPase regulatory subunit 14)
- DDB_G0270358 (UAS domain-containing protein)
- DDB_G0269022 (hypothetical protein)
- DDB_G0274961 (hypothetical protein)
- DDB_G0278501 (hypothetical protein)
- rad6 (ubiquitin-conjugating enzyme E2)
- DDB_G0293498 (UBX domain-containing protein)
- psmD6 (26S proteasome non-ATPase regulatory subunit 6)
- psmC6 (26S protease regulatory subunit S10B)
- anapc6 (TPR repeat-containing protein)
- DDB_G0275557 (hypothetical protein)
- ube2c (ubiquitin-conjugating enzyme E2)
- DDB_G0288453 (hypothetical protein)
- tipD (autophagy protein 16)
- DDB_G0292428 (hypothetical protein)
- DDB_G0287847 (hypothetical protein)
- DDB_G0279425 (hypothetical protein)
- vps25 (vacuolar protein sorting 25)

Identifier: GO:0006511
Synonyms: ubiquitin-dependent protein breakdown; ubiquitin-dependent protein catabolism; ubiquitin-dependent protein degradation; ubiquitin-dependent proteolysis
Parent terms: is a modification-dependent protein catabolic process
Child terms with annotated genes: proteasome-mediated ubiquitin-dependent protein catabolic process (121); ubiquitin-dependent protein catabolic process via the multivesicular body sorting pathway (8)
